Organism: Escherichia coli K-12
Source: Gene Ontology annotations
Aspect: biological process
Evidence codes: IDA direct assay; IEA electronic annotation

Genes annotated directly (2):
- glyS (glycine--tRNA ligase): involved in, IEA
- argS (arginine--tRNA ligase): acts upstream of or within, IDA PMID:37899 | involved in, IEA

GO term: arginyl-tRNA aminoacylation
The process of coupling arginine to arginyl-tRNA, catalyzed by arginyl-tRNA synthetase. The arginyl-tRNA synthetase is a class-I synthetase. The activated amino acid is transferred to the 2'-OH group of an alanine accetping tRNA. The 2'-O-aminoacyl-tRNA will ultimately migrate to the 3' position via transesterification.
Identifier: GO:0006420
Parent terms: is a tRNA aminoacylation for protein translation
